# PMC2212850__F2

Organism: Homo sapiens
Source: Harmonizome dataset PFOCR Pathway Figure Associations 2023
Set type: pathway

Major signaling pathways for type I IFN gene transcription (Pathway Figure Optical Character Recognition, )

Genes (12):
IRAK1 IRF3 IRF5 IRF7 MYD88 TBK1 TLR3 TLR4 TLR7 TLR9 TNF TRAF6

Study: PMC2212850
Link: https://pfocr.wikipathways.org/figures/PMC2212850__F2.html
